Organism: Homo sapiens
Source: Enrichr library lncHUB lncRNA Co-Expression
Set type: genes whose expression correlates most with the named gene across public RNA-seq samples
Resource: https://amp.pharm.mssm.edu/lnchub/

Genes (100):
PCDHGB4, PCDHGB2, PCDHGA8, GALNT13, FXYD6, MYT1, PCDHGC3, CNRIP1, CSPG5, PCDHGA1, SOX6, SHD, MTSS2, ATP6V1G2, GRIA4, LHFPL4, SMIM18, DDX25, PCDHGC4, ASTN1, NRXN2, LRRTM3, CRMP1, DNER, PCDHGA10,
GAREM2, DSCAML1, PCDHGB6, APC2, SMIM45, RND2, PCDHGB3, SCG3, RUFY3, NCAM1, SCRT1, PCDHGA4, LASP1NB, SERP2, GRIK2, CMTM5, PEA15, PCDHGA9, PCDHGA3, SHISA7, GDI1, CARMIL3, MAP2, OLIG1, PDZD4,
PCDHGB7, REEP2, PCDHGB1, BCAN, DLL3, ADAM22, FAM181B, ASIC4, CLASP2, PHLPP1, PCDHGB5, PCDHGA7, PCBP4, NLGN2, DSCAM, GPR158, PHYHIPL, ATCAY, ZDHHC22, PCDHGA5, PCDHGC5, UNC79, SMOC1, RFTN2, KCNQ2,
ASIC1, GRIA3, GPR173, GPR162, CADM2, GNAO1, RIPPLY2, LSAMP, ZCCHC24, MAST1, RNF112, DPYSL4, PWWP3A, PCDHGA6, GRIK4, ATAT1, GDAP1L1, PCDHGA12, PCDHGA11, SEPTIN3, OLIG2, PCDHGA2, SOX8, KLRC3, ADGRB3

Gene list: LINC02110
